# D-myo-inositol (1,3,4)-trisphosphate biosynthesis

Organism: Saccharomyces cerevisiae
Source: YeastCyc, ConsensusPathDB

Genes (4):
- ARG82 (inositol polyphosphate multikinase)
- INP52 (phosphatidylinositol-3-/phosphoinositide 5-phosphatase INP52)
- INP53 (phosphatidylinositol-3-/phosphoinositide 5-phosphatase INP53)
- INP54 (phosphoinositide 5-phosphatase INP54)
